Organism: Homo sapiens
Source: Harmonizome dataset TISSUES Curated Tissue Protein Expression Evidence Scores
Set type: tissue
Association: protein-tissue associations by integrating evidence from manual literature curation
Measurement: association by literature curation

Genes (45):
- ACP5 (acid phosphatase 5, tartrate resistant)
- ARHGAP22 (Rho GTPase activating protein 22)
- ATP6V0D1 (ATPase H+ transporting V0 subunit d1)
- ATP6V1C1 (ATPase H+ transporting V1 subunit C1)
- ATP6V1E1 (ATPase H+ transporting V1 subunit E1)
- B4GALT2 (beta-1,4-galactosyltransferase 2)
- C1orf35 (chromosome 1 open reading frame 35)
- CRLF3 (cytokine receptor like factor 3)
- CTSK (cathepsin K)
- CXCL11 (C-X-C motif chemokine ligand 11)
- DCAF8 (DDB1 and CUL4 associated factor 8)
- DCP2 (decapping mRNA 2)
- EIF4E (eukaryotic translation initiation factor 4E)
- EPOR (erythropoietin receptor)
- FOXC1 (forkhead box C1)
- GAB2 (GRB2 associated binding protein 2)
- GRIK1 (glutamate ionotropic receptor kainate type subunit 1)
- GRIK3 (glutamate ionotropic receptor kainate type subunit 3)
- GRIK5 (glutamate ionotropic receptor kainate type subunit 5)
- HNRNPDL (heterogeneous nuclear ribonucleoprotein D like)
- IFNA2 (interferon alpha 2)
- IFNAR1 (interferon alpha and beta receptor subunit 1)
- IFNAR2 (interferon alpha and beta receptor subunit 2)
- IL27RA (interleukin 27 receptor subunit alpha)
- IL36B (interleukin 36 beta)
- IL6ST (interleukin 6 cytokine family signal transducer)
- ITGA2B (integrin subunit alpha 2b)
- ITGB3 (integrin subunit beta 3)
- LIN9 (lin-9 DREAM MuvB core complex component)
- NCAPG (non-SMC condensin I complex subunit G)
- NLRP1 (NLR family pyrin domain containing 1)
- NSD2 (nuclear receptor binding SET domain protein 2)
- NUP153 (nucleoporin 153)
- P2RX5 (purinergic receptor P2X 5)
- PDCD5 (programmed cell death 5)
- PHTF1 (putative homeodomain transcription factor 1)
- SIGLEC14 (sialic acid binding Ig like lectin 14)
- SIGLEC6 (sialic acid binding Ig like lectin 6)
- SLC12A4 (solute carrier family 12 member 4)
- TCIRG1 (T cell immune regulator 1, ATPase H+ transporting V0 subunit a3)
- TFR2 (transferrin receptor 2)
- TFRC (transferrin receptor)
- TLR1 (toll like receptor 1)
- ZFPM2 (zinc finger protein, FOG family member 2)
- ZNF232 (zinc finger protein 232)

Set: bone marrow cancer cell
